# CATECHOL

Organism: Homo sapiens
Source: Harmonizome dataset DGIdb Drug Targets 2026
Set type: drug
Association: protein-drug associations by data aggregation and curation
Measurement: association by data aggregation

A benzenediol comprising of a benzene core carrying two hydroxy substituents ortho to each other. (Chemical Entities of Biological Interest Ontology, CHEBI_18135)

Genes (22):
- CA1 (carbonic anhydrase 1)
- L3MBTL1 (L3MBTL histone methyl-lysine binding protein 1)
- RORC (RAR related orphan receptor C)
- MPHOSPH8 (M-phase phosphoprotein 8)
- HIF1A (hypoxia inducible factor 1 subunit alpha)
- ALOX15 (arachidonate 15-lipoxygenase)
- NR3C1 (nuclear receptor subfamily 3 group C member 1)
- RECQL (RecQ like helicase)
- MTOR (mechanistic target of rapamycin kinase)
- APEX1 (apurinic/apyrimidinic endodeoxyribonuclease 1)
- POLB (DNA polymerase beta)
- FEN1 (flap structure-specific endonuclease 1)
- POLI (DNA polymerase iota)
- HPGD (15-hydroxyprostaglandin dehydrogenase)
- ESR1 (estrogen receptor 1)
- POLK (DNA polymerase kappa)
- KDM4E (lysine demethylase 4E)
- ALDH1A1 (aldehyde dehydrogenase 1 family member A1)
- HSD17B10 (hydroxysteroid 17-beta dehydrogenase 10)
- KDM4A (lysine demethylase 4A)
- NFE2L2 (NFE2 like bZIP transcription factor 2)
- EHMT2 (euchromatic histone lysine methyltransferase 2)

Link: https://dgidb.org/results?searchType=drug&searchTerms=CATECHOL
